BL2253 (PRKRIR)
Homo sapiens, Harmonizome dataset NURSA Protein Complexes

Set type: protein complex
Association: protein-protein complex associations by identification of protein in complex recovered using IP-MS
Measurement: protein complex by immuno-precipitation followed by mass spectrometry

Genes (145):
- YME1L1 (YME1 like 1 ATPase)
- TPI1 (triosephosphate isomerase 1)
- HSPA5 (heat shock protein family A (Hsp70) member 5)
- MED20 (mediator complex subunit 20)
- HSP90AB1 (heat shock protein 90 alpha family class B member 1)
- TUBA1C (tubulin alpha 1c)
- TMC3 (transmembrane channel like 3)
- MADD (MAP kinase activating death domain)
- DDX56 (DEAD-box helicase 56)
- ANLN (anillin, actin binding protein)
- SHMT1 (serine hydroxymethyltransferase 1)
- KDM1A (lysine demethylase 1A)
- KIFC1 (kinesin family member C1)
- RPS15A (ribosomal protein S15a)
- ENO1 (enolase 1)
- RACGAP1 (Rac GTPase activating protein 1)
- PTBP1 (polypyrimidine tract binding protein 1)
- TUBB6 (tubulin beta 6 class V)
- HSPA2 (heat shock protein family A (Hsp70) member 2)
- SNRPD3 (small nuclear ribonucleoprotein D3 polypeptide)
- KIF23 (kinesin family member 23)
- HELLS (helicase, lymphoid specific)
- U2AF1 (U2 small nuclear RNA auxiliary factor 1)
- HNRNPU (heterogeneous nuclear ribonucleoprotein U)
- SMC1A (structural maintenance of chromosomes 1A)
- KIF2C (kinesin family member 2C)
- HSPA8 (heat shock protein family A (Hsp70) member 8)
- MIGA2 (mitoguardin 2)
- GOLM1 (golgi membrane protein 1)
- FIRRM (FIGNL1 interacting regulator of recombination and mitosis)
- DDX5 (DEAD-box helicase 5)
- ACTG1 (actin gamma 1)
- CCT8 (chaperonin containing TCP1 subunit 8)
- SEPTIN9 (septin 9)
- HSD17B4 (hydroxysteroid 17-beta dehydrogenase 4)
- MRE11 (MRE11 double strand break repair nuclease)
- PBRM1 (polybromo 1)
- HSPB1 (heat shock protein family B (small) member 1)
- NELFB (negative elongation factor complex member B)
- SMARCC2 (SWI/SNF related BAF chromatin remodeling complex subunit C2)
- GNGT1 (G protein subunit gamma transducin 1)
- IGFBP3 (insulin like growth factor binding protein 3)
- HDAC1 (histone deacetylase 1)
- CLASP1 (cytoplasmic linker associated protein 1)
- SF3A1 (splicing factor 3a subunit 1)
- FIGNL1 (fidgetin like 1)
- IGSF3 (immunoglobulin superfamily member 3)
- XPO4 (exportin 4)
- CDC5L (cell division cycle 5 like)
- HDAC2 (histone deacetylase 2)
- RBBP4 (RB binding protein 4, chromatin remodeling factor)
- EEF1A2 (eukaryotic translation elongation factor 1 alpha 2)
- SMC3 (structural maintenance of chromosomes 3)
- PDCD10 (programmed cell death 10)
- PCBP1 (poly(rC) binding protein 1)
- TUBB4B (tubulin beta 4B class IVb)
- DSP (desmoplakin)
- HNRNPK (heterogeneous nuclear ribonucleoprotein K)
- GCN1 (GCN1 activator of EIF2AK4)
- HSPA1L (heat shock protein family A (Hsp70) member 1 like)
- IQCN (IQ motif containing N)
- TUBB7P (tubulin beta 7 pseudogene)
- ARFGAP2 (ARF GTPase activating protein 2)
- XRCC6 (X-ray repair cross complementing 6)
- TUBA3E (tubulin alpha 3e)
- MATR3 (matrin 3)
- LMNB2 (lamin B2)
- SNRPE (small nuclear ribonucleoprotein polypeptide E)
- EEF1A1 (eukaryotic translation elongation factor 1 alpha 1)
- MLX (MAX dimerization protein MLX)
- RPL11 (ribosomal protein L11)
- VIM (vimentin)
- CCAR2 (cell cycle and apoptosis regulator 2)
- TRIM28 (tripartite motif containing 28)
- TUBB2A (tubulin beta 2A class IIa)
- GATAD2B (GATA zinc finger domain containing 2B)
- CLASP2 (cytoplasmic linker associated protein 2)
- FHL3 (four and a half LIM domains 3)
- LMNA (lamin A/C)
- RFC4 (replication factor C subunit 4)
- HSP90AA1 (heat shock protein 90 alpha family class A member 1)
- TXN (thioredoxin)
- MSH6 (mutS homolog 6)
- TRIP13 (thyroid hormone receptor interactor 13)
- TUBB (tubulin beta class I)
- ACTL6A (actin like 6A)
- RNF215 (ring finger protein 215)
- DNM1L (dynamin 1L)
- DDX39A (DExD-box helicase 39A)
- HNRNPM (heterogeneous nuclear ribonucleoprotein M)
- PARP1 (poly(ADP-ribose) polymerase 1)
- PUF60 (poly(U) binding splicing factor 60)
- HSPA6 (heat shock protein family A (Hsp70) member 6)
- HAPLN4 (hyaluronan and proteoglycan link protein 4)
- ELOC (elongin C)
- DCD (dermcidin)
- DAB2 (DAB adaptor protein 2)
- MEFV (MEFV innate immunity regulator, pyrin)
- UBAP2L (ubiquitin associated protein 2 like)
- LPP (LIM domain containing preferred translocation partner in lipoma)
- NUMA1 (nuclear mitotic apparatus protein 1)
- FLNA (filamin A)
- SRRM2 (serine/arginine repetitive matrix 2)
- SFPQ (splicing factor proline and glutamine rich)
- SRP68 (signal recognition particle 68)
- RUVBL2 (RuvB like AAA ATPase 2)
- RPRD2 (regulation of nuclear pre-mRNA domain containing 2)
- EWSR1 (EWS RNA binding protein 1)
- UBA52 (ubiquitin A-52 residue ribosomal protein fusion product 1)
- EIF4A3 (eukaryotic translation initiation factor 4A3)
- TKT (transketolase)
- MAP2K2 (mitogen-activated protein kinase kinase 2)
- GAPDH (glyceraldehyde-3-phosphate dehydrogenase)
- HECTD3 (HECT domain E3 ubiquitin protein ligase 3)
- CHD5 (chromodomain helicase DNA binding protein 5)
- PARP9 (poly(ADP-ribose) polymerase family member 9)
- HSPA1B (heat shock protein family A (Hsp70) member 1B)
- CKAP5 (cytoskeleton associated protein 5)
- NDRG1 (N-myc downstream regulated 1)
- FTHL17 (ferritin heavy chain like 17)
- GTF2I (general transcription factor IIi)
- ANXA2 (annexin A2)
- JUP (junction plakoglobin)
- RAB33B (RAB33B, member RAS oncogene family)
- IQGAP1 (IQ motif containing GTPase activating protein 1)
- CSTB (cystatin B)
- CTNND1 (catenin delta 1)
- MAD1L1 (mitotic arrest deficient 1 like 1)
- RAD50 (RAD50 double strand break repair protein)
- HCFC1 (host cell factor C1)
- TOP2A (DNA topoisomerase II alpha)
- REV1 (REV1 DNA directed polymerase)
- CRMP1 (collapsin response mediator protein 1)
- EIF4H (eukaryotic translation initiation factor 4H)
- KHDRBS1 (KH RNA binding domain containing, signal transduction associated 1)
- RIF1 (replication timing regulatory factor 1)
- ARFGAP3 (ARF GTPase activating protein 3)
- ACTG2 (actin gamma 2, smooth muscle)
- RBBP7 (RB binding protein 7, chromatin remodeling factor)
- GGN (gametogenetin)
- DDX17 (DEAD-box helicase 17)
- ZNF106 (zinc finger protein 106)
- PCBP2 (poly(rC) binding protein 2)
- CNOT1 (CCR4-NOT transcription complex subunit 1)
- DNM2 (dynamin 2)
